EDNRA
Homo sapiens, miEAA, miRTarBase mature

microRNAs (4):
- hsa-miR-200c-3p
- hsa-miR-203a-3p
- hsa-miR-224-5p
- hsa-miR-27b-3p
